Organism: Mus musculus
Source: Mouse Genome Informatics, Mammalian Phenotype annotations of single-gene genotypes

Genes whose perturbation gives this phenotype (4):
- Adam17 (a disintegrin and metallopeptidase domain 17): Adam17<woe>/Adam17<woe> PMID:20194968
- Foxe3 (forkhead box E3): Foxe3<tm1Mjam>/Foxe3<tm1Mjam> PMID:16199865
- Pitx2 (paired-like homeodomain transcription factor 2): Pitx2<tm1Jfm>/Pitx2<tm1Jfm> PMID:10499585
- Tgfb2 (transforming growth factor, beta 2): Tgfb2<tm1Doe>/Tgfb2<tm1Doe> PMID:11784073

Phenotype: absent cornea endothelium
absence of the single layer of large flattened cells that cover the surface of the cornea
Identifier: MP:0004283
Synonyms: absent corneal endothelium
Parent terms: is a abnormal cornea endothelium morphology
